Gene set: AGER
Species: Homo sapiens
Database: Harmonizome dataset Pathway Commons Protein-Protein Interactions
Description: advanced glycosylation end product-specific receptor. The advanced glycosylation end product (AGE) receptor encoded by this gene is a member of the immunoglobulin superfamily of cell surface receptors. It is a multiligand receptor, and besides AGE, interacts with other molecules implicated in homeostasis, development, and inflammation, and certain diseases, such as diabetes and Alzheimer's disease. Many alternatively spliced transcript variants encoding different isoforms, as well as non-protein-coding variants, have been described for this gene (PMID:18089847). [provided by RefSeq, May 2011] (NCBI Entrez Gene Database, 177)
Link: http://www.ncbi.nlm.nih.gov/gene/177
Set type: interacting protein
Association: protein-protein associations from low-throughput or high-throughput protein-protein interaction data
Measurement: association by data aggregation

Genes (113):
- SOS1 (SOS Ras/Rac guanine nucleotide exchange factor 1)
- INPPL1 (inositol polyphosphate phosphatase like 1)
- ASAP1 (ArfGAP with SH3 domain, ankyrin repeat and PH domain 1)
- TTYH2 (tweety family member 2)
- APP (amyloid beta precursor protein)
- SPINDOC (spindlin interactor and repressor of chromatin binding)
- HGS (hepatocyte growth factor-regulated tyrosine kinase substrate)
- YWHAG (tyrosine 3-monooxygenase/tryptophan 5-monooxygenase activation protein gamma)
- HMGB1 (high mobility group box 1)
- IGF2BP1 (insulin like growth factor 2 mRNA binding protein 1)
- SNX18 (sorting nexin 18)
- PIK3R2 (phosphoinositide-3-kinase regulatory subunit 2)
- PIK3CA (phosphatidylinositol-4,5-bisphosphate 3-kinase catalytic subunit alpha)
- FGD6 (FYVE, RhoGEF and PH domain containing 6)
- ASAP2 (ArfGAP with SH3 domain, ankyrin repeat and PH domain 2)
- VAV3 (vav guanine nucleotide exchange factor 3)
- ARHGAP20 (Rho GTPase activating protein 20)
- ODR4 (odr-4 GPCR localization factor homolog)
- HUNK (hormonally up-regulated Neu-associated kinase)
- EGFR (epidermal growth factor receptor)
- RADIL (Rap associating with DIL domain)
- IRS1 (insulin receptor substrate 1)
- MAP4K5 (mitogen-activated protein kinase kinase kinase kinase 5)
- CSRP1 (cysteine and glycine rich protein 1)
- PPP1CC (protein phosphatase 1 catalytic subunit gamma)
- PTPN11 (protein tyrosine phosphatase non-receptor type 11)
- WDR77 (WD repeat domain 77)
- CANX (calnexin)
- SH3PXD2A (SH3 and PX domains 2A)
- NFKB2 (nuclear factor kappa B subunit 2)
- PSTPIP2 (proline-serine-threonine phosphatase interacting protein 2)
- BCR (BCR activator of RhoGEF and GTPase)
- GAB2 (GRB2 associated binding protein 2)
- PPP1CA (protein phosphatase 1 catalytic subunit alpha)
- YWHAH (tyrosine 3-monooxygenase/tryptophan 5-monooxygenase activation protein eta)
- CBLB (Cbl proto-oncogene B)
- MAP4K3 (mitogen-activated protein kinase kinase kinase kinase 3)
- STAMBP (STAM binding protein)
- FAU (FAU ubiquitin like and ribosomal protein S30 fusion)
- PPP5C (protein phosphatase 5 catalytic subunit)
- SLC25A5 (solute carrier family 25 member 5)
- ARAP1 (ArfGAP with RhoGAP domain, ankyrin repeat and PH domain 1)
- SOS2 (SOS Ras/Rho guanine nucleotide exchange factor 2)
- GAB1 (GRB2 associated binding protein 1)
- SHC1 (SHC adaptor protein 1)
- PIK3C2B (phosphatidylinositol-4-phosphate 3-kinase catalytic subunit type 2 beta)
- SLC25A6 (solute carrier family 25 member 6)
- PIK3R1 (phosphoinositide-3-kinase regulatory subunit 1)
- PTPN18 (protein tyrosine phosphatase non-receptor type 18)
- SH3PXD2B (SH3 and PX domains 2B)
- IRS2 (insulin receptor substrate 2)
- WDR44 (WD repeat domain 44)
- PIK3CB (phosphatidylinositol-4,5-bisphosphate 3-kinase catalytic subunit beta)
- PTPN12 (protein tyrosine phosphatase non-receptor type 12)
- ERRFI1 (ERBB receptor feedback inhibitor 1)
- NCKAP1 (NCK associated protein 1)
- ELMO2 (engulfment and cell motility 2)
- RELA (RELA proto-oncogene, NF-kB subunit)
- TTR (transthyretin)
- ARHGAP12 (Rho GTPase activating protein 12)
- S100P (S100 calcium binding protein P)
- KIRREL1 (kirre like nephrin family adhesion molecule 1)
- NISCH (nischarin)
- GRB2 (growth factor receptor bound protein 2)
- EPS15L1 (epidermal growth factor receptor pathway substrate 15 like 1)
- MYCBP (MYC binding protein)
- RHOA (ras homolog family member A)
- YWHAZ (tyrosine 3-monooxygenase/tryptophan 5-monooxygenase activation protein zeta)
- WDR6 (WD repeat domain 6)
- SLC25A13 (solute carrier family 25 member 13)
- PLCG1 (phospholipase C gamma 1)
- CBL (Cbl proto-oncogene)
- S100B (S100 calcium binding protein B)
- DIAPH1 (diaphanous related formin 1)
- TSG101 (tumor susceptibility 101)
- WIPF1 (WAS/WASL interacting protein family member 1)
- WIPF3 (WAS/WASL interacting protein family member 3)
- KHDRBS1 (KH RNA binding domain containing, signal transduction associated 1)
- YWHAE (tyrosine 3-monooxygenase/tryptophan 5-monooxygenase activation protein epsilon)
- HACD3 (3-hydroxyacyl-CoA dehydratase 3)
- PTPRJ (protein tyrosine phosphatase receptor type J)
- DNM3 (dynamin 3)
- CTTN (cortactin)
- PIK3R3 (phosphoinositide-3-kinase regulatory subunit 3)
- DNM1 (dynamin 1)
- WASL (WASP like actin nucleation promoting factor)
- CD2AP (CD2 associated protein)
- FRS2 (fibroblast growth factor receptor substrate 2)
- DOCK4 (dedicator of cytokinesis 4)
- IRS4 (insulin receptor substrate 4)
- NFKB1 (nuclear factor kappa B subunit 1)
- YWHAQ (tyrosine 3-monooxygenase/tryptophan 5-monooxygenase activation protein theta)
- GIT1 (GIT ArfGAP 1)
- DNM2 (dynamin 2)
- PPM1B (protein phosphatase, Mg2+/Mn2+ dependent 1B)
- NCK1 (NCK adaptor protein 1)
- SEC61B (SEC61 translocon subunit beta)
- S100A1 (S100 calcium binding protein A1)
- DOCK5 (dedicator of cytokinesis 5)
- S100A12 (S100 calcium binding protein A12)
- WIPF2 (WAS/WASL interacting protein family member 2)
- SLAIN2 (SLAIN family member 2)
- YWHAB (tyrosine 3-monooxygenase/tryptophan 5-monooxygenase activation protein beta)
- GAREM2 (GRB2 associated regulator of MAPK1 subtype 2)
- PIK3AP1 (phosphoinositide-3-kinase adaptor protein 1)
- SYNJ1 (synaptojanin 1)
- TAB1 (TGF-beta activated kinase 1 (MAP3K7) binding protein 1)
- GAREM1 (GRB2 associated regulator of MAPK1 subtype 1)
- TEC (tec protein tyrosine kinase)
- SIRPA (signal regulatory protein alpha)
- RBBP6 (RB binding protein 6, ubiquitin ligase)
- SH2D5 (SH2 domain containing 5)
- CSK (C-terminal Src kinase)
